negative regulation of phosphorylation
Rattus norvegicus, Gene Ontology annotations

Any process that stops, prevents or decreases the rate of addition of phosphate groups to a molecule.

Identifier: GO:0042326
Synonyms: down regulation of phosphorylation; down-regulation of phosphorylation; downregulation of phosphorylation
Parent terms: is a regulation of phosphorylation; is a negative regulation of phosphate metabolic process
Regulates: negatively regulates phosphorylation
Child terms with annotated genes: negative regulation of protein phosphorylation (31); negative regulation of kinase activity (22)
Aspect: biological process
Evidence codes: ISS sequence or structural similarity

Genes annotated directly (1):
- Ankle2 (ankyrin repeat and LEM domain containing 2): involved in, ISS

Further genes annotated to more specific terms (32):
- Ptpn2 (protein tyrosine phosphatase, non-receptor type 2)
- Errfi1 (ERBB receptor feedback inhibitor 1)
- Zgpat (zinc finger CCCH-type and G-patch domain containing)
- Cdk5rap3 (CDK5 regulatory subunit associated protein 3)
- Dnaja1 (DnaJ heat shock protein family (Hsp40) member A1)
- Rgs14 (regulator of G-protein signaling 14)
- Lyn (LYN proto-oncogene, Src family tyrosine kinase)
- Prr5l (proline rich 5 like)
- Niban1 (niban apoptosis regulator 1)
- Apc (APC regulator of WNT signaling pathway)
- Ceacam1 (CEA cell adhesion molecule 1)
- Adarb1 (adenosine deaminase, RNA-specific, B1)
- Cdk5rap1 (CDK5RAP1 mitochondrial tRNA methylthiotransferase)
- Gskip (GSK3B interacting protein)
- Srcin1 (SRC kinase signaling inhibitor 1)
- Pard3 (par-3 family cell polarity regulator)
- Pdcd4 (programmed cell death 4)
- Cadm4 (cell adhesion molecule 4)
- Ptprc (protein tyrosine phosphatase, receptor type, C)
- Thy1 (Thy-1 cell surface antigen)
- Ppia (peptidylprolyl isomerase A)
- Cnksr3 (Cnksr family member 3)
- Atg14 (autophagy related 14)
- Cib1 (calcium and integrin binding 1)
- Chp1 (calcineurin-like EF-hand protein 1)
- Sirt2 (sirtuin 2)
- Ppial4d (peptidylprolyl isomerase A (cyclophilin A)-like 4D)
- Trib3 (tribbles pseudokinase 3)
- Midn (midnolin)
- Mapk8ip1 (mitogen-activated protein kinase 8 interacting protein 1)
- Dnajc3 (DnaJ heat shock protein family (Hsp40) member C3)
- Rb1 (RB transcriptional corepressor 1)
